# 42MGBA

Organism: Homo sapiens
Source: Harmonizome dataset CCLE Cell Line Gene Expression Profiles
Set type: cell line
Association: gene-cell line associations by differential expression of gene across cell lines
Measurement: gene expression by microarray

High expression (210):
HTR7, CCN4, SNORD114-3, PDLIM2, CXCL12, ULBP1, H1-1, TBX15, TEX47, PTGFR, PCDHB12, AMPH, BEND6, OLFML3, GDF5, MC5R, KCNMA1, SEPTIN2, SNX21, FITM2, TMEM119, SCG5, SERPINH1, THY1, MEG3,
AFF4, NTRK3, COPS8, PRMT5-AS1, LRRC15, DPT, PURB, ODF2L, IL1R1, AMD1, CRISPLD2, DMRTA2, SLC9A5, COL6A3, TPST1, EFS, OR10A5, PCDHB8, PTPN21, DR1, COLEC12, ATL3, PANX3, HFE, TEX36,
SPTLC3, CSH2, TCP11L1, GMPPA, OGFOD3, TMEM237, ANXA6, JAM2, SPOCD1, ICMT, LINC00242, TTPAL, KIAA0586, MAP4K5, DMAP1, PCDHB17P, PRPS1L1, ZNF625, SIKE1, CH25H, P3H1, MMP3, TPM4, JUN, GTF2A1,
CSMD2, MARCKS, NGF, RER1, TRIP11, FKBP14, CCDC85B, WDR1, SNTB2, SEC22C, CHN1, NRN1, BBS9, CUL4B, RHOJ, NRAS, ZZZ3, IFT46, DDX4, RUNX2, FLACC1, RBFOX2, SAR1A, MANF, CCN3,
CDCA2, ZMYM6, CSTF1, ELMO2, PIGK, ASAP3, AGO3, WNT5A, TWIST2, TTC9C, FCF1, NKX3-2, CHMP6, SPATA9, LINC00311, KCTD5, CEP89, NRG1, SLAIN2, SEC23A, TBC1D20, RTF2, HSP90B1, STAM2, LINC02912,
INAFM1, RGCC, GOPC, NHERF2, MGC45800, SNX12, SYNJ1, KIF7, VPS26C, ANXA2P3, NTM, H1-3, DOK5, NT5DC2, POLR1F, EID1, ZW10, TBCEL, SH3GLB1, CEP250, EXOC5, SEC24A, GNAI3, DYNC1H1, SUMO3,
HYAL6P, C2CD2, PCLO, POFUT4, RAP1A, FAM218A, BMPR2, GNG2, C3orf18, ADAM12, SIPA1L2, MAGEB18, FAM161B, COL3A1, PANX1, COL10A1, LOC100507201, AOX1, NFIX, MAN1A2, IL31RA, ZBTB21, TAF13, CDK15, NTF3,
NEMF, C11orf96, TMPRSS11B, MINAR1, IFT25, RNF11, SLC30A4, PDGFRA, FMN1, CSGALNACT2, KRT76, GLT8D2, PCDHB16, FRMD6, CSNK1G3, LOC642852, SCFD1, KRTAP11-1, LMBRD2, PGM1, HSPA13, CNOT9, CZIB, TRAM2, KRABD1,
GLI3, LRRC40, EIF4E2, ACTR3, AP4B1, ADAMDEC1, STRA6, GLIS1, ADORA2A-AS1, ACTG2

Low expression (246):
SLC43A2, ARMC10, SYNDIG1L, CCDC121, PSIP1, NPEPPS, EMX1, ABTB1, TPSD1, EMC10, RBBP8NL, POU2F1, FAM131A, NT5DC1, ZFHX2, SEMA3F, TMOD4, C6orf136, TXLNG, SPAG8, BAZ2A, ZNF746, FAM222B, PTGIS, CCKBR,
SH3GLB2, RNF43, PDP2, LOC100507291, SUZ12, GTSF1, TIMM17B, ZC3H11D, GNGT1, SLITRK2, PUM2, BLTP3A, RHOV, HDHD5-AS1, LOC286359, PRAM1, NMUR1, GAP43, CAMKK1, TMEM187, BBS1, BTK, TMCO6, RAB42, TMIE,
SNHG8, RELN, LGI4, ZBP1, PRSS27, MAGEA10, PRDM8, AKAP17A, TCP11, LYRM9, FOXO4, ARVCF, CRLF3, TRAJ41, NUDT12, KLHL24, SRARP, ANKS4B, HIP1R, CCDC71L, TLDC2, TMEM86B, TAF5L, KDM5C, LOC143188,
LOC100289230, OPA1, C9orf50, STAG2, CPSF6, DCAF8, PTPN5, CASS4, SUV39H1, LOC100507477, LRPPRC, DMRTB1, METTL25B, CCDC22, NAMPT, SEMA3G, TRAPPC2, ZNF282, SPHAR, CCL17, CLXN, IGLV3-10, BAIAP2L2, EIF1AX, PHKA2,
LINC00102, NUFIP2, ATP6V1G1, DRC10, ALB, GIPR, GGT5, SPI1, SLC68A1, MOAP1, C12orf76, RAB4A, LINC00485, CD1E, WWTR1-AS1, DEDD2, CDK10, FMO9P, HUWE1, MAP7D2, MGC27345, CHRNB4, LOC400940, ZDHHC21, PYM1,
IARS2, C21orf91, IGLV4-60, HK3, GOSR1, LOC100506730, GGACT, CELF3, DENND11, ANKRD16, TMEM41A, RBBP7, ALDH9A1, INSR, YAF2, VRK2, MED14, GNG3, STXBP5L, DDC, SUN3, GREP1, SURF1, MRS2, FFAR1,
MIF4GD, NANOS3, GPI, LPAR2, DNAH8, TOR2A, CDX4, TOMM20, STK38L, NPB, LILRB5, ZMYM2, TRPV1, JSRP1, LMBR1, MTRF1, NOVA2, ARAF, LINC00482, UBN2, TERB1, TMTC4, SUSD3, ZER1, AKAP1,
MED13, ICMT-DT, TEFM, NFATC2IP, DNAH2, TRAPPC6A, LOC100506469, SRL, OSTM1-AS1, HID1, MIPOL1, SLC39A4, GABARAPL3, RLIG1, LOXL4, KIR3DL2, ENTREP1, DHRS13, RNF13, UBQLN2, PMPCB, MAN2A2, GKAP1, TBC1D22B, ANKRD30BL,
SULT1C4, NMNAT3, TFDP2, TMEM80, LYN, RAB3C, GEMIN8, RHOT1, CPLX3, FGFR4, FBXO39, MGMT, NUB1, HPS1, NEU2, SPACA9, SERPINA10, LTO1, MDGA2, CRTC2, E2F5, CFAP206, NUDT13, PYGO2, RNASET2,
RAB7A, DDX59, TAC4, AGBL2, GTF3C2, PMAIP1, SH3GL1P2, SPX, STK24, TRIM67, OFD1, LRRC75B, PODXL2, ZBTB10, HTR1B, GABRG1, SLAMF7, PTCD3, KCNA4, HCN3, VAMP8
